Organism: Rattus norvegicus
Source: Rat Genome Database, Mammalian Phenotype annotations

Genes whose perturbation gives this phenotype (1):
- Nppc (natriuretic peptide C): PMID:29566041

Phenotype: decreased width of hypertrophic chondrocyte zone
decreased width of cartilage cell matrix layer
Identifier: MP:0003409
Synonyms: reduced width of hypertrophic chondrocyte zone
Parent terms: is a abnormal long bone hypertrophic chondrocyte zone
